Gene set: USP9Y
Species: Homo sapiens
Database: Harmonizome dataset Pathway Commons Protein-Protein Interactions
Description: ubiquitin specific peptidase 9, Y-linked. This gene is a member of the peptidase C19 family. It encodes a protein that is similar to ubiquitin-specific proteases, which cleave the ubiquitin moiety from ubiquitin-fused precursors and ubiquitinylated proteins. [provided by RefSeq, Mar 2009] (NCBI Entrez Gene Database, 8287)
Link: http://www.ncbi.nlm.nih.gov/gene/8287
Set type: interacting protein
Association: protein-protein associations from low-throughput or high-throughput protein-protein interaction data
Measurement: association by data aggregation

Genes (116):
- SACK1H (scaffolding CK1 anchoring protein H)
- ELOB (elongin B)
- PSMA7 (proteasome 20S subunit alpha 7)
- ADAM22 (ADAM metallopeptidase domain 22)
- DIAPH3 (diaphanous related formin 3)
- HSPD1 (heat shock protein family D (Hsp60) member 1)
- SYNCRIP (synaptotagmin binding cytoplasmic RNA interacting protein)
- CACNA1C (calcium voltage-gated channel subunit alpha1 C)
- FAM199X (family with sequence similarity 199, X-linked)
- SNX22 (sorting nexin 22)
- MCF2L2 (MCF.2 cell line derived transforming sequence-like 2)
- PSMD14 (proteasome 26S subunit, non-ATPase 14)
- ELL3 (elongation factor for RNA polymerase II 3)
- CMYA5 (cardiomyopathy associated 5)
- COPS4 (COP9 signalosome subunit 4)
- DVL2 (dishevelled segment polarity protein 2)
- USP9X (ubiquitin specific peptidase 9 X-linked)
- SAV1 (salvador family WW domain containing protein 1)
- ZSWIM8 (zinc finger SWIM-type containing 8)
- FARP2 (FERM, ARH/RhoGEF and pleckstrin domain protein 2)
- SIRT1 (sirtuin 1)
- MCC (MCC regulator of Wnt signaling pathway)
- ELP1 (elongator acetyltransferase complex subunit 1)
- LAMA3 (laminin subunit alpha 3)
- GRB2 (growth factor receptor bound protein 2)
- SACK1B (scaffolding CK1 anchoring protein B)
- MTA2 (metastasis associated 1 family member 2)
- RASAL2 (RAS protein activator like 2)
- AP2M1 (adaptor related protein complex 2 subunit mu 1)
- UBC (ubiquitin C)
- KLHDC3 (kelch domain containing 3)
- DYNC1H1 (dynein cytoplasmic 1 heavy chain 1)
- BABAM1 (BRISC and BRCA1 A complex member 1)
- PSMC5 (proteasome 26S subunit, ATPase 5)
- PER1 (period circadian regulator 1)
- CSNK1D (casein kinase 1 delta)
- PIK3R2 (phosphoinositide-3-kinase regulatory subunit 2)
- CSNK1E (casein kinase 1 epsilon)
- UBASH3B (ubiquitin associated and SH3 domain containing B)
- SPTA1 (spectrin alpha, erythrocytic 1)
- HDAC2 (histone deacetylase 2)
- PAAF1 (proteasomal ATPase associated factor 1)
- FAM110C (family with sequence similarity 110 member C)
- CBL (Cbl proto-oncogene)
- CAD (carbamoyl-phosphate synthetase 2, aspartate transcarbamylase, and dihydroorotase)
- HUWE1 (HECT, UBA and WWE domain containing E3 ubiquitin protein ligase 1)
- COPS2 (COP9 signalosome subunit 2)
- CUL2 (cullin 2)
- COPS6 (COP9 signalosome subunit 6)
- MYO1D (myosin ID)
- CHCHD2 (coiled-coil-helix-coiled-coil-helix domain containing 2)
- FAM110B (family with sequence similarity 110 member B)
- PSMC3 (proteasome 26S subunit, ATPase 3)
- PRKCD (protein kinase C delta)
- RNF20 (ring finger protein 20)
- CRK (CRK proto-oncogene, adaptor protein)
- NAT10 (N-acetyltransferase 10)
- HSPA5 (heat shock protein family A (Hsp70) member 5)
- PIK3R1 (phosphoinositide-3-kinase regulatory subunit 1)
- H2BC7 (H2B clustered histone 7)
- WDR5 (WD repeat domain 5)
- PSMD12 (proteasome 26S subunit, non-ATPase 12)
- SACK1D (scaffolding CK1 anchoring protein D)
- AHCYL2 (adenosylhomocysteinase like 2)
- UNC45A (unc-45 myosin chaperone A)
- HSPA1L (heat shock protein family A (Hsp70) member 1 like)
- COPS3 (COP9 signalosome subunit 3)
- AP2A1 (adaptor related protein complex 2 subunit alpha 1)
- VPS13B (vacuolar protein sorting 13 homolog B)
- COPS7A (COP9 signalosome subunit 7A)
- COPS5 (COP9 signalosome subunit 5)
- PSTPIP2 (proline-serine-threonine phosphatase interacting protein 2)
- AP2B1 (adaptor related protein complex 2 subunit beta 1)
- PSMD11 (proteasome 26S subunit, non-ATPase 11)
- PRDX4 (peroxiredoxin 4)
- SEC13 (SEC13 homolog, nuclear pore and COPII component)
- ARHGAP29 (Rho GTPase activating protein 29)
- DNM2 (dynamin 2)
- PSMD6 (proteasome 26S subunit, non-ATPase 6)
- SHC1 (SHC adaptor protein 1)
- SEC16A (SEC16 homolog A, endoplasmic reticulum export factor)
- PSMC2 (proteasome 26S subunit, ATPase 2)
- ABRAXAS2 (abraxas 2, BRISC complex subunit)
- PSMD1 (proteasome 26S subunit, non-ATPase 1)
- CRY1 (cryptochrome circadian regulator 1)
- PSMD7 (proteasome 26S subunit, non-ATPase 7)
- PRMT5 (protein arginine methyltransferase 5)
- WRN (WRN RecQ like helicase)
- PMS1 (PMS1 homolog 1, mismatch repair system component)
- PTPN12 (protein tyrosine phosphatase non-receptor type 12)
- DNAJA2 (DnaJ heat shock protein family (Hsp40) member A2)
- AP2A2 (adaptor related protein complex 2 subunit alpha 2)
- CSK (C-terminal Src kinase)
- COPS8 (COP9 signalosome subunit 8)
- AHCYL1 (adenosylhomocysteinase like 1)
- PSMD10 (proteasome 26S subunit, non-ATPase 10)
- KPNA3 (karyopherin subunit alpha 3)
- PSMD2 (proteasome 26S subunit ubiquitin receptor, non-ATPase 2)
- SOS1 (SOS Ras/Rac guanine nucleotide exchange factor 1)
- STK3 (serine/threonine kinase 3)
- PSMD3 (proteasome 26S subunit, non-ATPase 3)
- SNX24 (sorting nexin 24)
- MAPT (microtubule associated protein tau)
- PSMC1 (proteasome 26S subunit, ATPase 1)
- DDB1 (damage specific DNA binding protein 1)
- H2AC21 (H2A clustered histone 21)
- YBX1 (Y-box binding protein 1)
- MYO1C (myosin IC)
- PPP1R9B (protein phosphatase 1 regulatory subunit 9B)
- PSMD5 (proteasome 26S subunit, non-ATPase 5)
- ACACA (acetyl-CoA carboxylase alpha)
- HMMR (hyaluronan mediated motility receptor)
- PPP6R3 (protein phosphatase 6 regulatory subunit 3)
- KPNA2 (karyopherin subunit alpha 2)
- PSMC4 (proteasome 26S subunit, ATPase 4)
- STOX2 (storkhead box 2)
